Organism: Homo sapiens
Source: MSigDB 2026.2.Hs, KEGG legacy pathways

Members (47):
- CTBP1 (C-terminal binding protein 1)
- HES1 (hes family bHLH transcription factor 1)
- DLL1 (delta like canonical Notch ligand 1)
- JAG1 (jagged canonical Notch ligand 1)
- PSEN1 (presenilin 1)
- DLL4 (delta like canonical Notch ligand 4)
- NOTCH4 (notch receptor 4)
- MFNG (MFNG O-fucosylpeptide 3-beta-N-acetylglucosaminyltransferase)
- RBPJL (recombination signal binding protein for immunoglobulin kappa J region like)
- DVL1 (dishevelled segment polarity protein 1)
- DTX2 (deltex E3 ubiquitin ligase 2)
- NUMBL (NUMB like endocytic adaptor protein)
- JAG2 (jagged canonical Notch ligand 2)
- CREBBP (CREB binding lysine acetyltransferase)
- HES5 (hes family bHLH transcription factor 5)
- HDAC1 (histone deacetylase 1)
- DTX3L (deltex E3 ubiquitin ligase 3L)
- NUMB (NUMB endocytic adaptor protein)
- KAT2B (lysine acetyltransferase 2B)
- HDAC2 (histone deacetylase 2)
- DTX4 (deltex E3 ubiquitin ligase 4)
- RFNG (RFNG O-fucosylpeptide 3-beta-N-acetylglucosaminyltransferase)
- MAML2 (mastermind like transcriptional coactivator 2)
- PTCRA (pre T cell antigen receptor alpha)
- DTX1 (deltex E3 ubiquitin ligase 1)
- CTBP2 (C-terminal binding protein 2)
- MAML1 (mastermind like transcriptional coactivator 1)
- DTX3 (deltex E3 ubiquitin ligase 3)
- RBPJ (recombination signal binding protein for immunoglobulin kappa J region)
- KAT2A (lysine acetyltransferase 2A)
- NCSTN (nicastrin)
- NOTCH2 (notch receptor 2)
- SNW1 (SNW domain containing 1)
- PSEN2 (presenilin 2)
- MAML3 (mastermind like transcriptional coactivator 3)
- DLL3 (delta like canonical Notch ligand 3)
- LFNG (LFNG O-fucosylpeptide 3-beta-N-acetylglucosaminyltransferase)
- PSENEN (presenilin enhancer, gamma-secretase subunit)
- EP300 (EP300 lysine acetyltransferase)
- ADAM17 (ADAM metallopeptidase domain 17)
- CIRSR (corepressor of RBPJ and splicing regulator)
- DVL2 (dishevelled segment polarity protein 2)
- NCOR2 (nuclear receptor corepressor 2)
- NOTCH3 (notch receptor 3)
- NOTCH1 (notch receptor 1)
- DVL3 (dishevelled segment polarity protein 3)
- APH1A (aph-1A gamma-secretase subunit)

Set: KEGG_NOTCH_SIGNALING_PATHWAY
Notch signaling pathway. The Notch signaling pathway is an evolutionarily conserved, intercellular signaling mechanism essential for proper embryonic development in all metazoan organisms in the Animal kingdom. The Notch proteins (Notch1-Notch4 in vertebrates) are single-pass receptors that are activated by the Delta (or Delta-like) and Jagged/Serrate families of membrane-bound ligands. They are transported to the plasma membrane as cleaved, but otherwise intact polypeptides. Interaction with ligand leads to two additional proteolytic cleavages that liberate the Notch intracellular domain (NICD) from the plasma membrane. The NICD translocates to the nucleus, where it forms a complex with the DNA binding protein CSL, displacing a histone deacetylase (HDAc)-co-repressor (CoR) complex from CSL. Components of an activation complex, such as MAML1 and histone acetyltransferases (HATs), are recruited to the NICD-CSL complex, leading to the transcriptional activation of Notch target genes.
Exact source: hsa04330
